Organism: Candida dubliniensis CD36
Source: Gene Ontology annotations
Aspect: molecular function
Evidence codes: IEA electronic annotation

Genes annotated directly (1):
- HST1 (histone deacetylase): enables, IEA

GO term: histone H3K4 deacetylase activity, hydrolytic mechanism
Catalysis of the reaction: histone H3 N6-acetyl-L-lysine (position 4) + H2O = histone H3 L-lysine (position 4) + acetate. This reaction represents the removal of an acetyl group from lysine at position 4 of the histone H3 protein.
Identifier: GO:1990162
Synonyms: histone H3-K4 deacetylase activity
Parent terms: is a histone H3K deacetylase activity; is a histone deacetylase activity, hydrolytic mechanism
